CDK1 (cyclin dependent kinase 1)
Homo sapiens, KEA3, NetworKIN library

Content: substrates predicted by NetworKIN

Predicted substrates (1099):
PSEN1, BIRC6, FEN1, PARN, FGFR1, NCOA6, HNRNPH1, AJUBA, CAVIN1, PRKAG2, ALMS1, RBBP6, SOS1, YWHAB, NF1, ALOX5, EEF1D, DYNC1LI2, NCAPH2, CDC42EP4, NUSAP1, CBX4, PSMF1, NRIP1, PBK,
IRS2, SQSTM1, PAK2, BCL3, PARP4, PDCD6IP, SMARCA5, CNOT12, RTN4, TRAF7, DPM1, ZMYM2, PITPNM1, NDC1, E2F5, PRKAR1A, POLM, PIK3R6, PRR5, ORC2, RBM10, COP1, CEP76, KIF20A, CDC6,
AURKA, FOSL1, PTTG1, EIF4G3, UBQLN2, KIF23, APC2, MTA2, SRSF11, CDC40, NCOR2, ELL, LIPE, HNRNPD, BLNK, SCNM1, SNTA1, MAPRE3, TBCE, RAB5B, GATA1, TACC2, SETD2, BUB3, BUB1B,
CDCA3, PTPN3, FBXO28, MTA1, ERCC6L, MAP7D3, HTRA2, DNM1, SUGT1, RICTOR, AAAS, RHOQ, MKNK1, MID1, STRN3, SYNM, ARID3A, RBM8A, MOS, PKD2, BAZ1B, MBTPS1, HAT1, GOLGB1, ANAPC7,
CDAN1, TNFRSF10A, MAP4, CCNH, CTNNB1, NSFL1C, RPS9, SEH1L, MECOM, AKT1, MAPK9, USP16, BRAF, MAP3K11, IL16, LCK, EEF2, CLTA, RAD9A, GOLGA2, CIZ1, RPL4, ADAM17, SRSF3, WWP2,
EPHB4, DUSP1, CTR9, USP20, LIFR, HOXC10, RAD23B, SAV1, NOLC1, PSMC1, ETV6, TP53RK, SRP72, MAP1B, RARG, EI24, APLP2, GRIA1, PRKAA2, PRKCZ, GOLGA4, KPNA2, UIMC1, AHI1, RPS6KB1,
TP53BP2, USP32, MSX2, UCHL3, ORC6, XPC, EAPP, FZR1, JUNB, TRPC3, KIDINS220, TAOK2, EXO1, KHDRBS1, TJP1, DBF4, PABPC1, PLK1, RPS17, RAF1, PDLIM7, NEDD4L, NR1I2, KIF14, SRSF1,
KCND2, SKA2, RPS6KA4, ITGB3BP, PARP1, TJP2, PDE3A, NOL7, ZW10, CDCA8, YWHAZ, CTDNEP1, SLC4A1, U2AF2, RRAS2, USP7, POLA2, NOS3, SIRT2, MYCBP2, CELSR2, SPEN, DMTN, TACC1, HSF1,
NCAPD3, SRRM1, ABL2, CDC16, PPP1R13B, RASGRF1, GRK2, TNKS, RGCC, MAP2K7, TANK, LIG1, AKT3, RNF168, BUD13, INTS12, CTBP1, ESR1, BIN1, DDX3X, PPP1R13L, DES, HIVEP2, PRKAB2, TERF1,
MAPK13, CASP8, AMPH, NUP107, SSB, PPP1R12A, ESCO2, STK24, GTF3C2, NEFM, MYBL2, ATAD2, REV3L, SRSF2, GTF2F1, PTPN2, E2F8, SNCAIP, MPZL1, VCL, RBBP5, FBXO9, CCNB2, DNAJB2, EIF4B,
SP1, IGFBP1, DDB2, CD2BP2, NCAPG, BX276089.2, MAP2K6, PCLAF, CBLB, PRKCG, CRK, LIN52, MAPKAP1, INTS5, NES, SRSF7, RPTOR, NBN, MCM10, HCLS1, KIF15, SIK1, GEMIN2, MARK1, TCEA1,
PHF12, SNW1, EZR, XRCC1, EIF4A3, CYFIP1, JAK1, NT5C2, ARHGAP6, DOCK5, TOP2A, ESR2, ESPL1, CDC25B, PAK4, SLC2A4, PRKAR2A, STRIP1, MARCKSL1, IRS1, SPHK1, CTDP1, RASGRF2, GJA1, AURKB,
SGCD, NOTCH1, PDCD4, EEF2K, IKBKG, PRKACG, XIAP, NCOA1, NUCKS1, STAR, EIF2AK2, HUWE1, NR2C1, SPTBN1, TERF2, GORASP1, CLIP1, PRKCA, BCL2L1, YY1, VIM, SNAI1, PIP5K1B, CASP9, SUV39H1,
CLASP1, KAT7, MBP, GRIN2A, CDC25C, MKI67, CDT1, KCNA2, RPAP1, TGFB1I1, MCMBP, ATXN1, EIF2S2, CCNE2, CRY1, TRIP13, KDM6A, PROX1, REST, EPB41L2, UBE2J1, AIF1L, DDIT3, AKAP3, G3BP1,
HCFC1, NR1H3, DYNC1LI1, DLGAP1, CLSPN, ORC1, CTTNBP2NL, MAP2, BARD1, RAB8A, CCNT2, MTOR, PRR14L, PIN1, ERRFI1, PLAA, UNG, CEP350, NEK2, TNIK, TAMALIN, STAM, CCND2, SEC61B, NCOA3,
ARHGEF1, CRYAB, LBR, UBE2Q2, ANKLE2, PRDX2, STUB1, ZNF217, NEDD1, PHF21A, EPS15, DAB2, GTSE1, AR, TRIM29, EGFR, UBASH3B, NUP214, KIF13B, RPS20, TICAM1, XPO1, PRC1, GSK3A, ELK1,
DNTTIP2, SRSF6, CCNL1, TAF8, ZEB1, NPM1, TK1, HDAC7, LMNB1, ERCC6, RRP1B, CEP135, LYN, DPYD, NUP160, MCM2, EIF3B, KIF4A, MCM7, NUP133, MNAT1, CDK5RAP2, KCNJ12, FOXO3, MSH6,
CSNK1E, ARRB1, EP300, RPS6KA3, RUSC1, CAMK2B, EBNA1BP2, KIF18A, SMAD3, AC149644.1, LIN54, SGO1, MCM4, NUP153, ZHX2, TOPORS, GLI2, CAMK2D, FOS, NEK1, GORASP2, RPS5, EZH2, NR1D1, SNTB1,
DGKG, ICAM1, CDC5L, ERBB3, SENP3, VDAC1, SET, IGF1R, MPLKIP, BLZF1, MAP7, DMAP1, PHKA1, RABGGTB, NUF2, RSF1, DCK, NELFB, SMARCC1, PDE3B, MTF2, PARD3, PALB2, BRCA1, CKAP2,
MAPK8IP1, CCND1, PCGF2, BCL7C, INTS8, MAPK10, AMFR, TRIM24, TAL1, IKBKB, INTS7, DLGAP5, DTL, GRIN2B, FANCD2, CCNK, FOXO4, MEPCE, MELK, FLNA, MORF4L2, PPP2R5C, CBL, ZBTB16, KMT2A,
MIR1236, NUCLEOLIN, FER, CDK13, PER1, EIF3J, MAGED2, PLK4, PSMD2, TTK, CDC20, CDC7, NCOR1, CROCC, MYO1C, JUND, REPIN1, CDKN1B, RPL18A, RMI1, NCAPH, TSC1, TAOK1, MLXIPL, ZBTB7A,
UCKL1, BCL2L12, STAT3, KIF5B, CLIP2, SNAPC4, INTS1, CETN2, MARCKS, RANBP2, PER2, MAPK8, DLX5, CEP72, RLIM, BRIP1, PGR, HNF4A, ATR, RANGAP1, FLCN, CAP1, AGAP2, EPS8, MAPK8IP2,
PSMD1, LEF1, LIN37, USP1, MLLT3, KCNJ11, MCL1, BRAP, BCL2L11, CNOT3, AP003355.2, PPP1R3D, EFNB1, PHC3, ARID1A, SIN3B, DYNC1I1, MEF2C, APC, CALD1, UBR1, DPYSL2, RPS14, POLL, CD83,
CCNO, DERL1, IMPDH2, HBP1, SMC4, ID2, CREBBP, USP6, TERF2IP, BIRC2, DYNC1I2, TCF3, SORBS3, DTNB, TP53, PEBP1, SNTB2, EIF4ENIF1, MAP1S, NFYA, ADAM9, TANC1, CUX1, CDK5R1, TRPS1,
MYC, TPR, H1-2, TOPBP1, AXIN1, PAGR1, PKP4, RNF14, SKP2, SAFB, ATRIP, CD44, NUP35, SORBS1, LIG3, PACS1, NFX1, SIN3A, ARF1, SMAD4, MGMT, YBX3, PLCB1, ABCC5, PRKN,
TFDP1, KDM2B, GGA3, GRIN2D, ARAF, TPX2, FOSL2, FBXO4, STMN2, BCLAF1, ZCCHC8, DSP, ARHGEF7, RANBP3, EPS15L1, ASXL1, DGCR8, LMNA, DNMT3A, TP53BP1, MDM4, MAP3K4, STOML2, RPS3, FZD6,
TAF7, SFN, BCOR, RACGAP1, SYN1, LATS2, VCPIP1, ITGB4, MLST8, SCNN1G, PATJ, PPFIA1, PRKAR1B, KIZ, MAPK12, NIPBL, CCNB1, PDX1, ZFHX3, POLA1, COL1A1, BRCA2, PSMA5, MTDH, POLR2A,
CREB1, TAF2, ATF4, PLA2G4A, OFD1, KPNB1, BTK, DLG3, GBF1, NFATC3, RBM7, RBBP8, HNRNPUL1, RPS6KA6, PPARA, NUP188, ZBTB17, CLOCK, FANCI, RPS27, LMNB2, PPARGC1A, KDM5A, SMAD1, PTEN,
CENPE, KDM1A, STAT5B, GRB2, CDC25A, EED, RELA, GAS2, ODF1, TLN1, SEC23IP, SPAG5, NCAPD2, RAD21, E2F1, CABLES1, EEF1A1, SCAP, CIAPIN1, NFATC2, ANAPC5, MAP3K5, STRN, BLM, HTR1A,
PTPN1, CDCA5, CEP97, TFPT, BTG1, RB1, TBC1D4, MLX, ERCC5, RARA, HTT, ELOA, AKT2, DDX19B, SPHK2, ARHGAP1, BAG4, STIM1, INCENP, FANCE, WEE1, APOB, RNMT, MYLK, AKAP12,
TMPO, TOMM70, HERC1, BUB1, UHRF1, ATM, VDR, PIAS1, LPIN3, DIDO1, MYOCD, JADE3, SYN2, HASPIN, NSMCE3, HELB, POU4F1, AKAP10, CRTC2, UBTF, CAST, HIRA, OTUD5, CDC23, UBXN6,
SIRT1, BCL9L, PRKAB1, PSMA4, RPL12, GATA4, UBR5, SUPT16H, NCAPG2, TAF12, CUL3, CORO2A, SVIL, TRIM5, SMARCC2, CD2AP, S100A9, DDX20, PRKDC, BTG2, OIP5, PML, PLCB3, RUSC2, STK11,
EIF4EBP1, CHAF1B, PLEC, MYCN, KMT5A, SMARCA2, CDKN1C, CENPB, MAP2K4, GFAP, SKA3, PPP2R5B, WRN, PCM1, HMOX1, CAMKK2, BCL6, BRD4, AMOT, HDAC4, FNTA, CCND3, ANAPC1, USP10, VCP,
EIF3G, CDKN2D, KNL1, JADE1, SIRT6, BCAR1, NKX2-1, USP8, ZNF148, GAB2, CTNND1, SYVN1, JUN, MCM3AP, HSPA4, FANCG, SEC24B, PPM1J, ESRRA, TRIM28, HSPD1, GPSM2, TP73, LEO1, ERBB2,
EPB41L1, GTF2I, RBM15, KAT6B, DMD, NIFK, SRC, SMAD2, TBC1D1, FOXO1, PIAS2, STAT1, PPP2R3B, POLR3E, KIT, SPAST, ATN1, CHD2, ERF, RNF2, HMGCS1, TNFAIP3, PRKCD, MAP2K1, INTS10,
EPB41L3, BAG3, POLR2C, GRB10, MAP3K1, ASPM, TSC2, TAF1C, CCNE1, GRM7, UVRAG, CENPU, LRRK2, RIC8A, RAD51AP1, MEF2D, SASS6, NSUN2, TH, USP19, RPL18, MED1, COPB2, TATDN2, RAG2,
VAV2, SGO2, ATP2B2, ESCO1, CABIN1, MNX1, EIF2AK3, MPG, MINK1, JAK2, CEBPB, NCOA2, CEP43, RPS6KB2, LIMD1, UXT, NUP88, KCNQ1, TSPYL2, ANXA2, HNRNPF, ADD2, PPP1CB, CSNK1D, WIPF1,
MYOD1, RBL2, NR4A2, NOC2L, PRP4K, E2F7, YES1, DOK1, RNPS1, DCTN1, EIF3D, RAB11FIP1, CNOT2, HMGA2, IRAK1, SEPTIN9, SIK2, TUBGCP6, MAD1L1, UBE4B, BASP1, NF2, ECT2, CEP192, CEBPE,
RAB4A, SLC9A1, TBCC, DYNC1H1, GTF3C1, CIITA, CTTNBP2, CKAP5, PXN, DMWD, PIK3R2, PKP1, MEN1, ADD3, PTK2B, RPA2, ITPKB, BCR, NUDC, PPP2R5A, JAZF1, RPLP2, SPRY2, IQGAP1, MAP2K2,
FAS, KCNQ2, EIF4A1, SSR1, PUF60, ATRX, ZFP36, UBA2, RANBP9, KSR1, POLR3C, DSN1, MIS18BP1, NOTCH2, POLE3, ATAD5, ACTN2, MAPKAPK2, TRAF2, NELFA, IFNGR1, BAD, CHAF1A, IBTK, SRF,
OCLN, TPPP, SNAPIN, DONSON, TOP1, SUPT5H, PSRC1, MAST3, UBA1, TYK2, CCNA2, TNFRSF11A, SH3KBP1, UFD1, CSNK2A1, CEP55, BCL2, MBD2, HIVEP1, RB1CC1, ZMYM3, PPARG, MRTFA, AEBP2, FOXA1,
MBD1, PRDM1, BRF1, SCARF1, HGS, NSL1, IKBKE, RUNDC1, ATF2, NUP210, L3MBTL2, UBXN4, CENPC, EPN1, CPAP, HIF1A, KIR3DL1, IVNS1ABP, RBBP4, UTRN, NSD2, ZC3HC1, CHEK1, ADRM1, SEC23A,
HMGCS2, ARFGAP3, TACC3, HRH1, ERC1, NGFR, PKMYT1, RAD18, USP33, USP14, CENPT, EXOSC1, PDE4A, HHEX, USF1, MCPH1, PPP1R17, AIFM1, RABEP1, COL17A1, STAT5A, KIF22, TAF3, RBL1, RIN1,
EMD, NEFL, CEP170, KIF2C, RUNX2, SIAH2, USP11, KIF11, SMARCE1, UBE2A, DNM2, PIK3R1, DCX, PSMC3, NFKB2, ANAPC10, IRF3, PRPF3, ANAPC2, NUP93, CDK7, TRPV1, ANLN, WWTR1
